# glucose 6-phosphate:phosphate antiporter activity

Organism: Mus musculus
Source: Gene Ontology annotations
Aspect: molecular function
Evidence codes: IBA biological aspect of ancestor; IEA electronic annotation; IGI genetic interaction; ISO sequence orthology; ISS sequence or structural similarity

Enables the transfer of a solute or solutes from one side of a membrane to the other according to the reaction: glucose 6-phosphate(out) + phosphate(in) = glucose 6-phosphate(in) + phosphate(out).

Genes annotated directly (3):
- Slc37a1 (solute carrier family 37 (glycerol-3-phosphate transporter), member 1): enables, IEA; ISS; IBA; ISO
- Slc37a2 (solute carrier family 37 (glycerol-3-phosphate transporter), member 2): enables, IEA; ISS; IBA; ISO
- Slc37a4 (solute carrier family 37 (glucose-6-phosphate transporter), member 4): enables, IGI with UniProtKB:Q6P1M0 (occurs in endoplasmic reticulum membrane) PMID:17006547; IGI with UniProtKB:Q6P1M0 PMID:17006547; ISO; ISO PMID:18337460

Identifier: GO:0061513
Synonyms: glucose 6-phosphate:inorganic phosphate antiporter activity
Parent terms: is a glucose-6-phosphate transmembrane transporter activity; is a hexose-phosphate:phosphate antiporter activity
